GPR15 (Homo sapiens): relations recorded in MSigDB transcription factor motif sets

GPR15 has its expression controlled by FOXO4; RUNX1; RUNX2; SREBF1; VSX1.